cerebral cortex GABAergic interneuron differentiation
Macaca mulatta, Gene Ontology annotations

The process in which a relatively unspecialized cell acquires specialized features of a GABAergic interneuron residing in the cerebral cortex.

Identifier: GO:0021892
Parent terms: is a cerebral cortex neuron differentiation; is a GABAergic neuron differentiation
Aspect: biological process
Evidence codes: IEA electronic annotation

Genes annotated directly (1):
- ASCL1 (achaete-scute family bHLH transcription factor 1): involved in, IEA
